# nuclear type mitochondrial complex I deficiency 35

Organism: Rattus norvegicus
Source: Rat Genome Database disease ontology annotations
Evidence codes: ISO sequence orthology

A nuclear type mitochondrial complex I deficiency that has material basis in homozygous or compound heterozygous mutation in the NDUFB10 gene on chromosome 16p13.3.

Genes annotated directly (1):
- Ndufb10 (NADH:ubiquinone oxidoreductase subunit B10): ISO from OMIM; ISO from ClinVar PMID:28492532

Identifier: DOID:0112139
Synonyms: MC1DN35; MITOCHONDRIAL COMPLEX 1 DEFICIENCY, NUCLEAR TYPE 35; NDUFB10-related condition
Parent terms: is a autosomal recessive disease; is a nuclear type mitochondrial complex I deficiency
